Organism: Homo sapiens
Source: Enrichr library Azimuth 2023
Set type: marker genes of a cell type
Resource: https://azimuth.hubmapconsortium.org/

Genes (9):
CPA3, HPGDS, VIM, CD69, CTSG, TPSB2, MALAT1, CMA1, AREG

Set: Liver-L2-Mast
